Organism: Bos taurus
Source: Gene Ontology annotations
Aspect: cellular component
Evidence codes: IBA biological aspect of ancestor; IEA electronic annotation

Genes annotated directly (3):
- GRIN2B: part of, IBA; IEA
- GRIN2D: part of, IBA; IEA
- GRIN2C: part of, IBA; IEA

Genes annotated directly: part of, IEA (4):
GRIN2A, GRIN3B, GRIN1, EPS8

GO term: NMDA selective glutamate receptor complex
An assembly of four or five subunits which form a structure with an extracellular N-terminus and a large loop that together form the ligand binding domain. The C-terminus is intracellular. The ionotropic glutamate receptor complex itself acts as a ligand gated ion channel; on binding glutamate, charged ions pass through a channel in the center of the receptor complex. NMDA receptors are composed of assemblies of NR1 subunits (Figure 3) and NR2 subunits, which can be one of four separate gene products (NR2A-D). Expression of both subunits are required to form functional channels. The glutamate binding domain is formed at the junction of NR1 and NR2 subunits. NMDA receptors are permeable to calcium ions as well as being permeable to other ions. Thus NMDA receptor activation leads to a calcium influx into the post-synaptic cells, a signal thought to be crucial for the induction of NMDA-receptor dependent LTP and LTD.
Identifier: GO:0017146
Synonyms: N-methyl-D-aspartate selective glutamate receptor complex; NMDA-selective glutamate receptor
Parent terms: is a ionotropic glutamate receptor complex
